increased circulating aldosterone level
Mus musculus (genes given as human orthologs), Harmonizome dataset MPO Gene-Phenotype Associations

Link: http://www.informatics.jax.org/searches/Phat.cgi?id=MP:0002666
Set type: phenotype
Association: gene-phenotype associations from phenotyping studies of knockout mice
Measurement: association by various assays depending on phenotype

Genes (21):
SGK1, CLDN7, KCNE3, TGFB1, DKK3, STK39, NPR1, PCMT1, VAV3, SLC4A4, SLC26A3, VAV2, NR3C1, NR3C2, NEDD4L, SLC9A3, BSND, REN, LOC102723475, SCNN1B, KCNK3
